Phenotype: pancreas cyst
Species: Mus musculus
Database: Mouse Genome Informatics, Mammalian Phenotype annotations of single-gene genotypes
Description: presence of one or more abnormal fluid-filled sacs within the pancreas
Identifier: MP:0003336
Synonyms: cystic pancreas; pancreas cysts; pancreatic cyst; pancreatic cysts
Parent terms: is a abnormal pancreas morphology; is a abnormal cyst

Genes whose perturbation gives this phenotype (11):
- Arl3 (ADP-ribosylation factor-like 3): Arl3<Gt(OST263303)Lex>/Arl3<Gt(OST263303)Lex> PMID:16565502
- Ucp2 (uncoupling protein 2 (mitochondrial, proton carrier)): Ucp2<tm1Lowl>/Ucp2<tm1Lowl> PMID:29154852
- Cys1 (cystin 1): Cys1<cpk>/Cys1<cpk> PMID:8800407; Cys1<cpk>/Cys1<cpk> PMID:17148658
- Mitf (melanogenesis associated transcription factor): Mitf<Tg(Tff3-Tmem207)2Tamo>/Mitf<+> PMID:28666097; Mitf<Tg(Tff3-Tmem207)2Tamo>/Mitf<Tg(Tff3-Tmem207)2Tamo> PMID:28666097
- Bicc1 (BicC family RNA binding protein 1): Bicc1<tm1Emdr>/Bicc1<tm1Emdr> PMID:20215348
- Pkd1 (polycystin 1, transient receptor potential channel interacting): Pkd1<tm1Djmp>/Pkd1<tm1Djmp> PMID:15496422; Pkd1<tm1Jzh>/Pkd1<tm1Jzh> PMID:9326937; Pkd1<tm1Jzh>/Pkd1<+> PMID:11689485; 9 more
- Ift88 (intraflagellar transport 88): Ift88<Tg737Rpw>/Ift88<Tg737Rpw> PMID:15226261; Ift88<Tg737Rpw>/Ift88<Tg737Rpw> PMID:11773599
- Fga (fibrinogen alpha chain): Fga<tm1Jld>/Fga<tm1Jld> PMID:8929539
- Pkd2 (polycystin 2, transient receptor potential cation channel): Pkd2<tm2Som>/Pkd2<tm2Som> PMID:10615132; Pkd2<tm1Dwo>/Pkd2<tm1Dwo> PMID:12062060; Pkd2<tm1Som>/Pkd2<tm2Som> PMID:10615132; 1 more
- Men1 (multiple endocrine neoplasia 1): Men1<tm1Ctre>/Men1<+> PMID:11158604
- Pkhd1 (polycystic kidney and hepatic disease 1): Pkhd1<tm1.1Ggg>/Pkhd1<tm1.1Ggg> PMID:17575307; Pkhd1<tm1Som>/Pkhd1<tm1Som> PMID:18202188; Pkhd1<tm1Cjwa>/Pkhd1<tm1Cjwa> PMID:17519956; 2 more
